# MHC class Ib receptor activity (GO:0032394)

Organism: Homo sapiens
Source: miEAA, GO Annotations indirect mature

microRNAs (19):
hsa-miR-3941, hsa-miR-1252-3p, hsa-miR-4770, hsa-miR-143-3p, hsa-miR-8485, hsa-miR-377-3p, hsa-miR-335-3p, hsa-miR-4789-5p, hsa-miR-603, hsa-miR-4789-3p, hsa-miR-5011-5p, hsa-miR-4708-5p, hsa-miR-6088, hsa-miR-190a-3p, hsa-miR-3662, hsa-miR-329-3p, hsa-miR-335-5p, hsa-miR-4775, hsa-miR-362-3p
